lateral (dentate) cerebellar nucleus
Mus musculus (genes given as human orthologs), Harmonizome dataset Allen Brain Atlas Adult Mouse Brain Tissue Gene Expression Profiles

Set type: tissue
Association: gene-tissue associations by differential expression of gene across tissues
Measurement: gene expression by in situ hybridization

High expression (751):
SPOP, RHPN2, PKLR, TAF7L, WDR36, TSNAXIP1, PRR15, SLC6A17, GARIN1B, CNTFR, NUP153, CD300C, ANKRD22, RAD21, TTF2, DGLUCY, PNPLA3, ATXN7L1, PCK1, VPS9D1, RAD23A, RAI2, ASXL1, MPP7, SLC31A1,
ASTN2, HINFP, COG7, TMEM186, VEGFC, RFTN2, AGTR2, KDM6A, F9, PALS1, ADCK2, DNAJA4, YIPF6, TRIM17, HHEX, RPGRIP1, PADI3, NMNAT2, PPP1R18, SAXO2, BNIP5, FNDC8, COMMD7, NUP37, UGGT1,
STMN2, SIAE, CFAP263, KIRREL3, TREML2, MSANTD4, OR1M1, FAM91A1, F5, PIEZO1, ZFP36L1, MRPL17, MMP20, ESAM, DBI, PIDD1, CHGB, BPIFB2, MAP7D1, NKAPL, ANTXRL, DDX17, H1-0, BLNK, TNMD,
PES1, ST8SIA1, TDRP, ZBTB26, SKA2, NMNAT1, LRRC18, BHLHA9, PDHX, C8B, ANKRD53, DOCK9, CNOT11, MRPL3, ARRB1, BPIFA2, CDK8, ARMC7, ANKS1A, CCDC14, GRIN2C, PABIR1, PPP1R10, LRFN4, LRRC8A,
LTBP3, ESRRB, STEAP4, PCDHGB7, SPACA9, VEGFD, PDCD10, RFC2, CADM3, BOD1L1, BRD10, TNFSF12, PCF11, HEATR5B, ELOVL7, SH2B1, FBXW8, APOL2, SPRR3, ECM2, STK11, TMEM91, RFT1, PCGF1, TMEM127,
ZFTRAF1, OTOG, IFFO1, CCNI, MS4A1, STK36, SNORC, PHF3, RPUSD4, BBS9, HSD17B12, ADAM2, CIRSR, RRP1B, LRRC10B, CCL20, ZIC2, NOL8, PLEKHG6, CCPG1, COX6B2, MAX, CD28, UFM1, LRRC1,
ANXA9, IRAK4, WDR59, CYP4A11, CA7, MYOM2, KIF16B, SNAI1, PEDS1, DOK1, NXPH4, TRIM14, TDRD9, C6orf47, ZNF717, B3GNT4, WNT11, NDUFB7, CYSRT1, DUSP5, ZFP62, ABCC10, ATF1, ABCB10, UNC13D,
GLTPD2, ACKR5, CCDC63, AP5S1, DVL2, SEC14L3, ISX, ACYP2, TMC8, CD37, XYLB, PDX1, ZNF354C, ARHGAP33, PTCD3, RBMX, FUNDC2, C1orf116, UBE2V2, ST8SIA2, SUSD6, HOXB9, CUL5, PELP1, WNT3,
CNOT2, NRN1L, NREP, RHOQ, CHP2, PYCR1, NIT1, SIK2, TNFSF13B, H4C16, TPCN1, KCNC1, PLAAT1, PLA2G4E, STK24, FADS1, EGFL6, BANF1, CARD9, SRGAP2, DNM3, TULP1, TEX13A, TBX10, NOBOX,
LRRC59, PRKAG1, BDKRB1, MRTFB, COX4I2, ADGRF3, SUZ12, GPR39, PITPNM1, TAF1C, CHD7, ST3GAL2, NFIA, SYPL1, VEGFA, DIDO1, GCKR, ZNF687, PSTK, PRXL2C, TAS2R31, TATDN2, PGM3, DUSP13B, TEAD1,
DVL3, POLR3GL, YIF1A, GNG5, NAA30, GPRC5C, SLC36A1, C14orf39, SP110, CALN1, SLC7A8, KRT4, IWS1, VAX2, MPP3, UBTD1, CEP295NL, NFE2, RAD9A, FHAD1, POLR1E, TXLNA, PLA2G7, KAZALD1, PTGIR,
BAX, ADGRA3, FAM78A, PHF10, CCDC85A, CISD3, COQ10A, TNFRSF13B, ATN1, PLAG1, CCDC171, HYLS1, BOLA3, ETNK2, F2RL3, ACER2, SAP130, DMC1, LIAT1, PIM1, PMM2, CXXC5, TIMM8A, NOP10, CKM,
CHERP, DTNBP1, RAC2, INO80C, ZNF710, CD200R1L, MMP24, RCBTB1, NME8, CCR1, WSCD2, PCDHB11, CRACR2A, EIF2AK4, LPAR4, CEP295, WNK2, TXN, ELOVL5, TRIM45, ASTE1, INPP5B, GID8, CCR7, APPL2,
FAM219B, OGDHL, TMEM154, MAD2L1BP, ATP1A4, BZW2, DGKK, ACOX2, FOXH1, POU4F2, SPARC, NFIC, MYBPC1, OLFML1, NCAPD2, DPF3, LAPTM4A, FLVCR1, SYNE1, SERPINI2, AMELY, CHN2, MARS2, ECHDC1, RGL3,
ODF2, TAS2R39, SLC2A1, ITGB2, SPG11, ESRRG, GRID2, C1orf21, RYR1, SOAT1, LAMTOR3, FBLN5, CD300A, EIF3J, PLCH2, IGF2R, MS4A2, SELENOI, ASPH, TAX1BP3, CLEC16A, MTCH2, NCKAP5, CDKN2AIP, VGLL3,
ADAMTS4, SALL2, IFT20, ITPRIPL2, KERA, DCST1, JPT2, RNF112, PRMT9, SNRK, COQ6, GPR119, LHX9, PHACTR3, RIMKLA, ZKSCAN8, TIGD5, SERPINA9, PPM1B, ACAT1, HELQ, SASH1, SLC36A3, OR51S1, TTC39B,
TMEM26, MTUS2, NEUROD1, COL18A1, ZBTB46, CBLN1, DELE1, ZNF426, GMEB1, TERT, SPTB, INHBB, GSTM5, FGF18, CRB2, GRK2, PDIA4, TMEM184C, CORO2B, RBM20, CEP76, NEK4, NSL1, CHST2, ASIC1,
C15orf61, MFRP, SAT1, GIT2, LURAP1, INPP5E, GJA1, SLC10A1, NABP1, FCMR, ABLIM1, TGFBRAP1, KNDC1, GRIK2, CFD, PSCA, RRAGB, HIGD1B, MZT1, TMEM234, PAGR1, ANAPC11, PSPC1, CBLB, TBC1D9,
ARHGEF19, MOK, CWF19L2, CUL2, CFL1, ZCCHC4, DRC5, IGF2BP2, EMC7, PRPF38B, VSIG4, TMEM177, COL5A3, VMAC, INSM1, KLF3, COL8A2, CDC42BPA, KCNJ9, RILP, ACOT2, WBP4, ETV1, ELAVL3, SOS1,
PHPT1, VWC2, MRM1, ZBTB44, TRIM3, SYNDIG1L, RBM39, SELENON, PHLDB1, LOC100507656, HADHB, LYPLA1, KATNB1, EPN3, TPT1, TTLL5, ACTR6, XKR5, STYK1, TAX1BP1, SLC25A19, RAB21, OR4D6, GPR156, RPS6KA1,
NOM1, GFER, RDH11, ITIH5, ARMH4, MTCL1, CASZ1, UBN2, A4GNT, RARRES2, RIMS1, CDH15, EFNB1, ZIC1, SERPINA5, FOXP3, SMOX, PRELP, CERK, LKAAEAR1, FABP2, RASGRP4, AQP1, SFXN5, C9orf78,
CCDC126, MICAL3, TNNI2, CARD6, ZNF175, GNG13, SDR9C7, PREB, IFNB1, BMP8A, TMEM72, FNBP1, RBM8A, CABP7, TAS2R14, NDUFB3, IGLON5, PABPC1L, MALT1, TMEM174, POLR1B, ARL13A, EFS, GPX7, DNAJC12,
TMEM132A, DYNLRB2, TMEM94, CLMP, CILK1, GGACT, SVEP1, TTR, GP1BA, ABTB2, PTAR1, TRAF2, C5AR1, CBLN3, NR0B1, SKI, NR1I2, PAXBP1, SMC3, PVALB, RAB10, GLIPR1L2, NDUFS3, PALM, STAP2,
MARCHF3, EPHA2, SNRNP40, ADGRF2P, PHACTR4, CPXCR1, CCR5, AMBN, USP36, GNAT3, PTPRC, STK35, TTC23, ALDH2, NKAIN1, HHATL, SNRNP200, REC8, ALDH6A1, NLRP10, ACACB, DNAH7, PAN2, ABCG1, PCP2,
MYO10, CROT, AKT2, TUSC1, MRPS24, SOS2, ATP2B3, SEMA3B, MNAT1, STK17B, ELOVL4, FGF14, MLST8, GBF1, TMEM256, STX1B, THAP12, PRELID2, ZNF12, PLCB4, LDAF1, ZNF691, EXPH5, KHDC4, MAPK14,
GM2A, SYNE2, TBC1D1, LRP2BP, KIF9, ADGRG3, C5orf47, MAPKAPK2, NYAP2, ANKRD60, ZMIZ1, SPHK2, SLC4A4, ACKR4, RDH5, TRAF3IP3, METTL16, UBL7, DGKD, CFAP91, FAM107B, TRAK1, MFAP4, PGPEP1, MEDAG,
PEX13, RTEL1, CELF4, METRN, ARFGAP1, SLC4A5, MTUS1, SMAD7, TIMP4, FGF1, SLC24A5, PSD2, RNF19B, MGAT3, DTX1, ZNF585A, UBASH3B, KCNK6, TIFA, FAM107A, TMEM230, SLC25A20, DEGS1, RELN, ANKRD34B,
ING3, SOWAHB, JMJD1C, EPPIN-WFDC6, GSKIP, DAZ2, ANKRD40, COX10, HOXD8, CFAP65, TRPC7, OOSP2, COIL, SKA1, HEMK1, KRT28, OR51B6, ZNF521, SCFD2, SYNRG, RHOT1, NUP188, IQGAP3, MARCHF4, ZNF219,
TJP2, GNA14, SHOX2, PCGF2, CPED1, SCYL2, PPP1R14B, SCYL3, TBC1D22B, GCM1, ZBBX, THSD7A, ATP1B2, TMEM151B, ACADVL, CDH3, FH, C5orf52, GSTO1, GRM4, GFY, GP2, ZBTB4, CASQ2, PROM2,
BTG1, FADS6, DPY19L2, PROX2, SMC1B, BPHL, KRTAP13-2, PPP2R2D, GPR137C, N4BP3, PARP6, AHR, SDF2, CCNT2, BNIP1, IL16, KMT2A, SETD7, CDC37, TIGAR, SERPINF1, ARAP1, DNAJC19, RNF146, SYNDIG1,
PON3

Low expression (733):
SFRP4 PDE4B IGSF1 DMWD FOXA1 CRABP2 RXFP3 RNF183 SPACA3 HTATIP2 BDNF NPHP1 RNASE9 KCNA5 EBI3 CD180 PMS1 ABCB11 TMEM79 NFKB2 CENPM TLR9 SPIDR TGFB1I1 CD300LD
STX1A CLCC1 P2RY12 ANO2 SUSD2 GFRA3 ALDOB CNGA4 CERS5 EDN2 ACTN2 CNTN5 FANCL MYOCD CNGB3 IL36R SLPI AARSD1 CDH13 CDO1 SELP VAMP5 RPS27L EPHA3 TRIM27
P2RX1 ATG9B SSPN IKZF4 ZNF250 FCGR2B SLC35F5 PLEKHA3 TOP2A LRRC19 ADORA3 NCK2 BRCA2 CD163 CDK20 SLC44A3 SENP7 KEL RNASE2 APOA1 DSC2 EPCAM ITGA11 AHCTF1 OTULINL
CBLN2 PLIN2 LMAN1L FCRL5 LRRC10 YY1 CDC14A FABP4 SLC26A5 BRINP3 SAG TAB2 MSLN HMBS DOC2A C19orf53 PPP6C BORCS5 FZD2 RFC3 OPRM1 CARTPT DCC TSLP CISH
HTR1A GDPD3 PDE8B OR6N1 OBP2B UTP4 GPD2 RASGRP2 SMARCA4 LZTS3 NPY ARPC3 C2CD4A FOSL2 RNF151 FHL5 NHERF4 ENC1 MED1 GALNT14 AFM HPDL ABCB7 TMEM40 XIRP2
SMURF2 N4BP1 CNTNAP3 PRKG2 ART5 DDX39B GJB3 GNG2 TUT1 SLC30A1 PCDHA5 ATF7 CWC15 PCDHA1 DUSP7 PSD HELT LRATD1 TMEM45B NPY1R PTP4A3 GOLGA7 EPB41L4B NR5A1 SINHCAF
SLC33A2 GRM7 DDB2 ZFP36 FXYD7 LINGO2 SPCS2 ADH5 SOX12 GABRA4 PCDHA9 CDC25C UBQLN2 UTS2B MYO1G HDGFL2 LSM12 MYOT CWH43 CMSS1 AGO2 POLD1 PTPRH CHMP2A CCDC15
CNN2 LRRC42 SCN3B BMP10 TGFB1 HERC1 JCAD SEMA3D CYB561D2 BPI UBE2K SMAD5 THNSL2 IGF1 MAGOHB NDC1 IGDCC3 CCT6B TXNDC17 RTL1 SIGLEC10 BPIFB6 CASD1 GMPR LRATD2
LPL LCT LGALS12 PRRC2B NUP58 KCNJ2 CHAC1 KCNK2 DAPK2 TRPC4 SDF4 KCNQ5 ALKBH3 CRNKL1 LYZL4 CA3 CCN3 TACR1 SRD5A1 VPS11 ERP44 ENTPD1 ZFYVE21 S100A6 PTPN1
LYPD6 AFF4 SEC61B CACNA1E RHAG TLR2 GGCX TMTC4 WDR72 CHFR MYCBPAP MOSPD3 FBXO25 EPN2 CYB5A C1S DONSON GABPA PTGS1 ATOH1 GNB1L PGAP1 SREBF2 CDCA4 SOX6
ARHGDIA TNFSF13 COL6A2 NKAPD1 AGXT2 TAC3 COMMD10 SCN2A TM7SF3 CLEC4G LYPD8 STYXL2 FBXL7 HTT CSN2 PCCA GALR2 CERS4 GJB4 NGB NTSR1 RNF111 ABI2 PFN4 BATF3
KIF15 IRF8 HNMT OBI1 SPRED3 PCDH18 CHSY1 CMBL SNCAIP ANPEP MAP4K5 GPER1 FUBP3 CASP2 FXYD5 BRWD1 VN1R4 PCDHA3 EGFL7 ANKRD1 RALBP1 DKK3 FAM171B SEMA3C KAT8
NCOA5 LRIT2 PCDHA10 HDGFL3 VWA5A GRN ASB15 IL21 AGBL2 OCIAD2 CSN3 BCL11B SIM2 DICER1 GADL1 GP1BB WRNIP1 MICU2 CRYBB1 PAXX MACO1 CD79B NFRKB CHMP6 RABIF
ARHGAP4 CDK15 SRSF3 IL1RAPL1 OR51F2 PDYN PLEKHM1 OLFM2 GALNTL6 BPIFB3 MRPL50 MEGF6 IHO1 OR13C8 CCL5 SGIP1 C12orf57 ADCY6 CST6 BCL3 RPF2 BRK1 PNRC1 CD3D ZNRF1
PPP1R1A LIMS2 CNIH3 NR2E1 CXCL2 PODNL1 UBE2Q2 ETFBKMT PDE1A PPP1R14C PILRA PDLIM5 ZMYND15 MSL3 ZNF2 LOX FAM76A CD83 AQP8 CCNC BCL11A SPAG11B CHSY3 DPEP2 CER1
HPX IRGC FNDC9 CIDEA MATK GNG4 RNF180 CTSS TTC14 EFTUD2 B4GALT3 DLX6 SUPT6H KPNB1 MIOX UNC13A LHFPL2 SEMA4F ZFR2 HNF4A ZCCHC18 SYNPR BOK KDM5A CACNA1B
JPT1 ALDH3B1 DMTF1 ATP8A1 LRFN3 GNGT2 FAM3C PLAC8 TMEM50A EMP2 RBBP9 DAPK1 TTC7A CDRT4 ASGR2 SYTL5 PLAUR ICA1L PCDHB5 PLB1 KCNIP1 BAIAP3 SLF2 OR2T8 NUP205
FAH SNRPB2 GPRASP3 SH3PXD2B CD80 CEP170 TLL2 FGFRL1 FCHO2 IFT74 SLC39A6 ELP5 SMCO1 KCNB1 ANKRD39 HNRNPAB ARNT2 HAUS2 EBF2 C11orf58 NT5E MYO3B DCAF7 DSG4 ADCYAP1
BBS7 GPS1 TMEFF2 AP2A2 PYY BRD1 CALCB IL1R2 SLC16A10 ARVCF GABRR1 MID1 FZR1 MBOAT7 LMOD3 RNF138 SET NOXA1 PEX12 MGAT4C WNT8A LENG9 VEZF1 MYH13 ARPC1A
ASNSD1 UBE2E3 ASCL1 C1orf56 FGA CPNE4 FREM2 SCML4 BZW1 LY6H POLR2C MED11 OR51I2 S100A10 KEAP1 SLC13A5 PTGS2 SBF2 PCDH19 DOK2 RAB17 HYAL1 NLRC4 TMEM150A GSTM3
LMNA ABCC12 CHMP1B MYCBP2 LRRC7 ADAM17 VPS35 NR1H4 SMYD3 TRIM39 SNAI3 KIAA0753 NTF3 EIF3H EME1 DCX PNLIP STARD3NL TP53BP1 FANCC WDR27 RNPEP LIX1 PTX3 RPL3L
FBLN2 ESR1 USP29 SSR2 PHACTR1 IL1RN SRMS CSHL1 MID2 AJUBA TFAP2C MEGF8 NETO1 GOLGA5 GALNT2 PAMR1 F2RL2 TFPI2 TRIM63 PRKAR2B LRRC15 UPF3A AGER FMO1 ASB7
ADAMTS9 CRYL1 PTPRT TMPRSS11F MARCKSL1 CD1D AVIL MAN2B1 PIGY EEF1A1 GSPT2 BET1 MSR1 KRT17 CYTH2 ZNF512B AK2 EMILIN2 SP4 ZDHHC2 PLEKHM3 YARS2 DMTN GABRB3 MAP6D1
TIPE1 LYPD3 GFI1 RPL27A NXPH1 UBE3A CHAF1B GK2 USP30 PRKACB NT5DC1 LMLN LRRC25 SEMA4D TIMP2 OR8H1 GTF3A TMPRSS7 TMTC3 FAT3 L1CAM PDPK1 APLNR TSSK4 ZFYVE16
GPR55 CDH10 EIF2B2 OR6F1 USP11 ZNF773 TMCO1 AWAT2 B3GALNT1 MTTP LCTL GRP TRO REG4 RPS6KA4 CALHM5 BAK1 GALNS PLEKHF2 TCF21 LAT2 ARL6 SLFN5 ANAPC7 MEOX2
NYX AIPL1 ACER3 CFAP20DC GABRA2 AVPR1A TRERF1 TRA2B LAMA4 RHOV TNFSF15 ZNF384 MAP1S ARHGAP27 RHBDD1 TBC1D14 EPHA6 VSIR GRB2 CCNE2 KCNH8 ANKRD61 VPS4A ALOX15 KAT7
DCP1B HIKESHI AFAP1L1 ADAM12 CNPY3 PHKA1 CEACAM20 LRTM1 TENT2 FBXO10 ARF5 ACP7 RAB2A ACP2 CLEC10A MDP1 ATOH8 SLC24A3 C11orf96 C11orf86 GPR4 SMARCA5 CPNE6 TPPP PTPRN
C18ORF21 VGF BRD3 VDR YWHAE TWNK GPR101 GPR85 HSPA2 CAV2 MST1 ZNF281 SHISA9 SERPINA1 ABCG2 KBTBD4 ST6GALNAC3 SARAF PARVG FUT7 DUT RAB3B TMC1 RBM12B MEMO1
HDAC5 PLD4 TRAK2 BIN1 SPATA9 AHRR DYNLL1 ZNF628 GCH1 PRELID1 MCM3AP MYRF KCNT2 FTSJ3 CACNA2D1 CALCRL TRUB2 ZBTB1 SNU13 SAMSN1 RTF1 PYGM DBR1 XPNPEP1 MAP2K4
ORMDL1 ZMYM5 UBALD1 SPACA7 XRCC3 TGM6 BTBD16 COL25A1
